IFNB1 (Homo sapiens): relations recorded in MSigDB transcription factor motif sets

IFNB1 has its expression controlled by IRF1; IRF2; IRF7 [PMID 14729983, 31154625]; IRF8; MAFG; MEF2A; REL; RELA; STAT1; STAT2; TBP.